Gene set: sln
Organism: Homo sapiens
Source: Harmonizome dataset GeneRIF Biological Term Annotations
Set type: biological term
Association: gene-biological term associations from literature-supported statements describing functions of genes
Measurement: association by literature curation
sarcolipin. Sarcoplasmic reticulum Ca(2+)-ATPases are transmembrane proteins that catalyze the ATP-dependent transport of Ca(2+) from the cytosol into the lumen of the sarcoplasmic reticulum in muscle cells. This gene encodes a small proteolipid that regulates several sarcoplasmic reticulum Ca(2+)-ATPases. The transmembrane protein interacts with Ca(2+)-ATPases and reduces the accumulation of Ca(2+) in the sarcoplasmic reticulum without affecting the rate of ATP hydrolysis. [provided by RefSeq, Jul 2008] (NCBI Entrez Gene Database, 6588)

Genes (6):
- KRT19 (keratin 19)
- ERBB2 (erb-b2 receptor tyrosine kinase 2)
- SCGB2A2 (secretoglobin family 2A member 2)
- SLN (sarcolipin)
- CEACAM3 (CEA cell adhesion molecule 3)
- PLN (phospholamban)
